GO term: neuropeptide binding
Species: Bos taurus
Database: Gene Ontology annotations
Description: Interacting selectively and non-covalently and stoichiometrically with neuropeptides, peptides with direct synaptic effects (peptide neurotransmitters) or indirect modulatory effects on the nervous system (peptide neuromodulators).
Identifier: GO:0042923
Parent terms: is a peptide binding
Child terms with annotated genes: neuromedin U binding (1)
Aspect: molecular function
Evidence codes: IBA biological aspect of ancestor; IEA electronic annotation; ISS sequence or structural similarity

Genes annotated directly (3):
- GPR171 (G protein-coupled receptor 171): enables, ISS
- MC4R (melanocortin 4 receptor): enables, IEA
- SORL1 (sortilin related receptor 1): enables, IEA

Genes annotated directly: enables, IBA (11):
- GPR149 (G protein-coupled receptor 149)
- MCHR1 (melanin concentrating hormone receptor 1)
- NPBWR1 (neuropeptides B and W receptor 1)
- NPBWR2 (neuropeptides B and W receptor 2)
- OPRD1 (opioid receptor delta 1)
- OPRK1 (opioid receptor kappa 1)
- OPRL1 (opioid related nociceptin receptor 1)
- OPRM1 (opioid receptor mu 1)
- SSTR1 (somatostatin receptor 1)
- SSTR2 (somatostatin receptor 2)
- SSTR5 (somatostatin receptor 5)

Further genes annotated to more specific terms (1):
- NMUR1 (neuromedin U receptor 1)
